death-inducing signaling complex assembly
Homo sapiens, miEAA, miRPathDB GO Biological process mature

microRNAs (4):
- hsa-miR-203a-3p
- hsa-miR-34a-5p
- hsa-miR-3690
- hsa-miR-4254
